# T-helper 17 type immune response

Organism: Mus musculus
Source: Gene Ontology annotations
Aspect: biological process
Evidence codes: IDA direct assay; IEA electronic annotation; ISO sequence orthology; ISS sequence or structural similarity

An immune response which is associated with resistance to intracellular bacteria with a key role in inflammation and tissue injury. This immune response is associated with pathological autoimmune conditions such as multiple sclerosis, arthritis and psoriasis which is typically orchestrated by the production of particular cytokines by T-helper 17 cells, most notably interleukin-17, IL-21 and IL-22.

Genes annotated directly (5):
- Notch1 (notch 1): involved in, IDA PMID:28561022
- Phb1 (prohibitin 1): involved in, ISS; IEA; ISO
- Traf3ip2 (TRAF3 interacting protein 2): involved in, IDA PMID:28561022
- Stat3 (signal transducer and activator of transcription 3): involved in, ISS; ISO
- Il17ra (interleukin 17 receptor A): involved in, IDA PMID:28561022

Further genes annotated to more specific terms (12):
Rora Tgfb1 Irf4 Il6 Rorc Nfkbiz Ly9 Entpd7 Il6ra Otud5 Slamf6 Batf

Identifier: GO:0072538
Synonyms: Th17 immune response
Parent terms: is a adaptive immune response based on somatic recombination of immune receptors built from immunoglobulin superfamily domains
Child terms with annotated genes: T-helper 17 cell differentiation (13)
